Organism: Homo sapiens
Source: Harmonizome dataset Pathway Commons Protein-Protein Interactions
Set type: interacting protein
Association: protein-protein associations from low-throughput or high-throughput protein-protein interaction data
Measurement: association by data aggregation

Genes (1196):
PHB2, MRPL1, MIDEAS, H1-2, RPS15A, CYB5R4, MRPS31, HSD17B10, C18orf32, ALDOC, MRPS28, HSPH1, NOA1, SLC25A10, SARNP, CPSF6, TMLHE, RASAL2, TOMM40, MRPL21, MAP1B, MED16, RDX, EIF2S2, PWP1,
DDX21, DDX50, LIN7A, MRPS18B, MRPL2, PNPT1, MKI67, DLAT, KRT71, SUMO1, TARDBP, EPPK1, EED, ERO1A, MPP2, TPI1, MRPL12, CFL1, MRPL54, PUF60, PFN1, FTO, TRIM24, MRPL10, UBA5,
SACK1B, FUS, SDHB, PSMA6, PKM, AKAP9, PRPF6, NFKB1, RCHY1, MTA2, ZNF638, NEDD8, PABPC3, AMPD1, HNRNPH2, TUBB, HSP90AA2P, MRPS6, H2BC21, YARS2, HNRNPL, IQGAP1, FKBP10, XRCC6, RPL34,
NUDT1, RRS1, TUBA1C, SUPV3L1, RPS8, RPS16, CARM1, KARS1, MED24, FARP2, ATAD3B, MRPL39, NIP7, MED12, RTRAF, CMBL, RPL28, DKC1, PSMD1, PCBD1, FMR1, GPC6, ACAD11, NAP1L4, RFC1,
MRPL27, GRWD1, EDC4, PRDX3, FTSJ3, MRPS17, MCU, HADHA, RPL21, NONO, RFC5, PCCB, ATP1A2, PPP4C, DAP3, CSNK1D, NOP56, HSP90AB1, RPL13, HMMR, SMC4, PRKAG1, SQSTM1, BTF3, ILF2,
MAP7, ANAPC5, ATP5F1B, TWNK, DLD, RAN, EFTUD2, RPL12, SRRT, RCC2, RPTN, PSPC1, ATP5PB, ELOB, KRT6A, SEC24C, ACTA2, RPL17, NUDT21, TSLIG3A, PRKCZ, TRAP1, PLRG1, MYO1C, GABARAP,
MCC, SLC25A13, SFN, CLU, GNL2, ANXA4, SUMO2, DDX39B, CDC37, DSG1, PRDX6, MSI2, OCIAD2, ATP5F1A, GTPBP4, AGL, PRH2, EEF1G, CUL3, DDX27, RBM25, PTGES2, AAK1, RPL29, NEDD4,
HBD, ATG2A, S100A16, ALDH9A1, KATNAL2, CYP2C8, HCFC1, RPL10, KRT78, NUP88, VAT1, PACS1, BCL2L2-PABPN1, SEC23B, PSMB5, PARS2, C1QBP, PRPF40A, PYCR2, OXA1L, GARS1, RAB1A, PRPH, SF3B1, JUP,
SLC25A5, SRSF4, SEC31A, CAPZA1, ALDOA, RCBTB1, KYAT3, DHX15, SRSF3, H2AC4, PHB1, MRPL51, MCCC1, CDC5L, TUBB6, LMAN1, NEK9, NDUFS3, BAG4, ERLEC1, CPT1A, PEF1, RBBP6, RACK1, ATG3,
SLK, LANCL1, NRIP1, VDAC3, PSMC3, RPL32, SIK2, KRT10, AASS, AHCYL2, PSD4, PAICS, NUP214, NME1, ESR1, RPS20, PES1, ACTB, MTHFD1, RPL11, MRPL18, NXF1, RPL26L1, PIP, LDHB,
SRSF11, MRPS14, MIF, TAGLN2, KRT85, SMARCA5, RPLP0, PELP1, SPAG17, NKRF, CDC16, TMPO, WDR18, PPP2R1B, KRT1, CTTN, SNRPE, GSPT1, HACD3, PGAM2, MRPS18A, MAP4K2, SERPINA12, S100A11, GSTP1,
SLC25A3, MRPS21, TMEM160, PSMD12, MRPL22, RBM14, MRPS15, RPS7, PYGL, GLB1, LYAR, EPRS1, DDX3Y, DDX4, MRPL44, TLN1, IGHM, SYNGAP1, TIMM21, TAF15, H1-10, LAS1L, CYP27A1, C10orf90, CIRBP,
RBM7, TERF1, YTHDC2, PABPC1, MCM2, ACACB, NAT10, HEXA, POFUT1, MYL6, YAE1, VPS13B, RPS13, RPS18, CCT8, PRMT5, VARS2, TRMT10C, P3H1, BRD8, RBM47, MAN1B1, MYBBP1A, PDXK, SNRPD2,
CCT2, TF, TERF2, RBM34, FNIP1, TMC1, BCAS2, TEX10, CHTOP, KRT77, MRPL43, ANXA1, IMPDH2, KRT6B, GUCY2F, CALML5, SRP14, SNRPB, CYP4Z2P, ABHD10, RPL36AL, AGK, GAPDH, POLR2E, ACADM,
KHDRBS1, RPS9, LBP, CBR3, RECQL4, NOM1, CANX, SERPINB13, DSP, NBR1, RPLP2, RUVBL2, BMI1, COX4I1, LARP1, THNSL1, SACK1H, PMPCB, SGO2, RPL36, KRT80, CGN, MTREX, RPS11, GPC4,
CUL2, STOML2, RAB39A, STOX2, LETM2, EEF2, EIF5A, CTSD, PHGDH, TUFM, COQ8A, EP300, YME1L1, DNAJA2, SMARCC1, HSP90AA1, EPDR1, PAIP2, NIPSNAP2, MRPS5, KLHDC3, FAM120A, ENDOD1, GFAP, DBT,
SEC16A, PIK3R4, RPL15, KRT5, LMNA, PRORP, HSDL2, RFC2, CDK4, ERLIN2, TCOF1, RPL19, POLRMT, NDUFB10, MRPL41, ACADVL, SERPINB4, TUT4, CFHR1, SERPINB3, APOB, H1-0, ATG16L1, HSPB1, SFXN1,
TCP1, VIM, SF3B3, YBX1, KRT24, HSPA4, SERBP1, KBTBD6, S100A9, EEF1A1P5, CKB, PSMB4, RPL7A, VPS54, MYO3B, DYNC1LI1, GIGYF1, MED13, BCKDHA, PARP1, TSR1, HSPA1B, MRPL14, RTCB, MRPL32,
FBXO6, SMARCB1, SAMHD1, TFG, CWC27, CDC42, FAM91A1, KRT82, SMARCC2, VDAC2, RCC1L, FASTKD2, GLA, MRPS30, SKA1, SERPINH1, PRKDC, RPL22, ISCA1, WDR11, RPS10, EXOSC3, UBC, MRPL50, NUDT16L1,
NME4, CCT6A, NBPF8, IGF2BP1, RPS25, MTRES1, MRPL47, ENO2, CDSN, MMUT, TIMM50, TENM3, SIRT7, ADAM22, EXOSC1, ANXA7, SUMF2, ATP5PO, SPRR1B, RPL27, HIBCH, KRT31, CPSF1, STRAP, GADD45GIP1,
LGMN, GYG1, RPS3, EIF6, NUFIP2, BUB3, HNRNPH1, FBL, MRRF, HSPA9, UNC80, PEBP1, DNAAF4, STK3, CLASP2, FIP1L1, FLCN, DUSP23, RPS14, ALDH1B1, SNRPF, POFUT2, SLC25A11, RRP12, CRKL,
SERPINB2, HNRNPU, HNRNPD, PDK3, PPIA, LMAN2, KEAP1, ARPC2, WDR45B, HR, PPA1, DGAT2L7P, CCT4, MRPL15, TGM1, NUCLEOLIN, SNRNP200, MRPS10, PSME3, TFAM, F7, MARS1, ABCB7, TUBA4A, NR4A1,
MRPS7, SFPQ, MRPS25, TIAL1, EWSR1, CSTA, HLA-B, SRRM2, MRM3, RBM43, RPUSD4, LDHA, WDR77, DDX1, HNRNPA0, SSR1, KRT75, ATXN2L, PTCD3, NSMAF, RPLP1, RPF2, VCP, VPS35, ATP6V1G2,
UBA52, DHX9, OGT, EEF1A2, WDR5, PLG, CCT7, GMPPA, EXOSC4, GANAB, RPL3L, PKP1, PTCD1, RPL18A, ME2, PRPF38B, SEC13, POLDIP2, SUGP2, FLNB, SF3A1, GABARAPL2, H2AX, XRN2, SMTN,
CNN3, TRIM21, MACC1, COX6B1, PPP2CA, TOP1, GART, DUT, SLC25A18, DVL2, ZC3H4, RCN2, RSL1D1, PRSS1, PPP2CB, SLC25A1, VSIG8, PSMB1, KCNH2, DOK1, S100A7, WDFY3, RPS6, PABPC1L, NAP1L1,
H1-4, HSPA7, AHNAK, KRT35, YBX3, NIPSNAP1, CHD4, RPL6, PDIA3, DSG4, MMGT1, RPN1, TUBA1A, ALB, ASB2, HDAC5, G3BP1, KRT4, PSMB3, PRDX2, UQCRFS1, PABPC4, RPL8, TRUB2, GTF3C5,
U2SURP, NUP205, GYS1, NDUFS2, SCN1A, DNAJB1, GABARAPL1, AGO1, BRIX1, LSM12, PRDX5, RAB11B, RPL35A, EIF4A1, NAXE, ESR2, EBNA1BP2, KRT9, SHMT2, KRT3, EEF1B2, ACTN1, UQCRC2, STRBP, CLTC,
ZCCHC8, TOGARAM1, PABPC5, CSTB, KRT13, RPS4X, CALR, RBM39, ANKFY1, KIAA2013, SEC24B, FLAD1, ATP5F1C, ZC3HAV1L, ZC3HAV1, KRT6C, HNRNPA3, GTF2I, PPP3CB, UBL4A, ARF1, KRI1, MRPS27, CCT5, ARG1,
KRT16, AHCYL1, MTPAP, HK1, TUBB1, FAM110B, HYOU1, HSD17B4, DARS2, KIF5B, ROCK2, MRPS35, RPS24, RNMT, DSC2, AFG3L2, CLTCL1, SNRPC, TKT, CLCF1, PSMB2, RPS26, ALG12, DAZAP1, ETFA,
EXOSC2, DDX41, OAT, MED23, LETM1, MDH2, RPN2, RPS4Y1, COPB1, CRY1, GSN, SLC25A12, SMC1A, TXNDC12, MED14, FLG2, GM2A, PSMC4, CWC15, POLR2A, TUBG1, SUPT16H, RPL37A, SNRPG, ACTN3,
DDX6, WBP2, DDB1, SNRPD3, RAB11FIP5, COX5A, KRT76, SSR4, MALSU1, LRRC1, BAG2, IARS1, SDHA, PRPF19, TOR1B, SPTBN1, MRPL37, PRKCSH, SNX24, TSLIG3B, XRCC5, ACP1, ALYREF, RBMXL2, RPL31,
HCFC2, HNRNPR, NACA, ACACA, DNTTIP1, MRPL11, SMN2, PPP2R2B, AHCY, NPM1, PROSER2, YWHAE, CDCA4, PUS1, MCM5, PLOD1, CLIC1, TOR1A, PLEC, MYH9, MRPL48, PTBP1, ZSWIM8, YTHDF2, LAD1,
ILF3, ATG4B, MED4, LLGL1, SNRPD1, HNRNPH3, EIF2AK2, SEC23A, MTPN, RBM28, CLPX, MRPL19, TRIM28, TSR2, RMDN3, PABPN1, TIA1, RPS23, MTIF2, TFB1M, KRT33B, ANK2, EIF5A2, ACTBL2, PUSL1,
IRS4, GLDC, TEFM, ANXA2, PRKCI, H2AZ2, MRPS24, SNRNP27, PRDX1, ATG7, MRPL46, MED27, PRKRA, AP2A1, RPL18, SRSF10, VDAC1, CTSA, SMARCA4, DNAJA3, RBM10, KRT14, SKA3, HNRNPC, ACAT1,
LSM2, SKA2, MED1, TMED10, GLTPD2, MRPL4, RARS2, MRM1, TUBB4B, RRP1, A1BG, SLIRP, HDAC6, CPT2, TBXA2R, RAB15, HNRNPK, CCAR1, RPS19, STIP1, SND1, ACAD9, PCBP2, HNRNPDL, ANXA5,
PCCA, PER1, METTL17, COPB2, RPL5, HNRNPAB, ATP5PD, HNRNPF, DDX5, RPL7L1, GOLGA3, MOV10, RAB3GAP2, RPUSD3, DDX3X, SARS2, DPF2, SEL1L, JUN, THOC6, MRPS16, RPL3, MSH6, GRSF1, RPS2,
MRPL3, CBS, IMMT, CFHR3, RPSA, SSB, MRPL20, SERTAD4, ERAL1, AHSA1, PC, NCOA7, P4HA2, IPO5, ACLY, RO60, HSPE1, HDHD5, RBM4B, SF3B4, RPL24, GTF3C1, AP2M1, U2AF1, SSBP1,
RPL7, ACOX1, ATAD3A, HNRNPA2B1, MCCC2, HADHB, SPATA7, MMAB, LRRC59, ZNF593, DHX36, FLG, PLS3, FASN, UNC45A, PSIP1, HARS2, TTBK2, PCMT1, YWHAZ, LRRC15, EEF1A1, CALM1, APOBEC3B, PBRM1,
NCOA3, TUBA1B, MDM2, SACK1D, FLNC, RAE1, ECH1, PURA, MRPL40, SIPA1L2, SUMO4, RPL10L, G3BP2, CKAP4, CNN1, AAMP, RBBP4, PHLDB3, MRPL55, SNRPA, HAX1, RPL30, AGO2, PPP6R3, MYLK2,
SRSF2, ERP29, NSUN4, TARS2, SYNCRIP, PRPF39, DOK7, SNRNP70, DNAJA1, ENO1, S100A4, MRPL24, TGM3, PPP1CC, R3HCC1, COPG2, MCAT, POLR2B, BICD1, MRPS11, MRPS22, DDX17, ATP5MG, RAB7A, ALDH1L2,
DDOST, RRBP1, PRRC2C, RANBP6, ZNF510, KPNB1, TBC1D2B, CAD, MRPL49, SRSF1, SLC25A6, ACOT9, HNRNPUL1, HPRT1, KRT81, DCD, TRIM45, TTF2, MATR3, USP9Y, MRPL28, PRPF31, NIF3L1, UQCRC1, ALDH3A2,
DHX30, HAT1, SNX22, RAB33B, PDHB, NDUFV1, SRSF5, KRT2, RMDN1, CCDC106, IRGQ, DHX57, PGAM5, MRPL17, LGALS7B, KRT17, STBD1, GLUD1, POLR1A, SEC24A, DDX28, IGHG2, CSNK1E, HSP90B1, RUVBL1,
MRPL13, MRPL58, DDX39A, MRPS34, IGF2BP2, SRSF7, HSPA6, SUCLA2, SPTAN1, ALDH18A1, DLST, FARS2, ALDH2, DNAJC10, ACOT8, S100A8, GNL3, H4C6, MRPS23, QPCT, PMPCA, HEATR4, SLC7A6, CHCHD1, NOP2,
NDUFA13, CAT, GTF3C4, CCT3, EXOSC10, TXNDC5, UGGT1, DNAJB11, LUC7L2, HNRNPA1, NDUFA9, MSN, KHSRP, NDUFS8, RBFA, YWHAB, LGALS3BP, GPI, YWHAQ, HSPA8, PCBP1, VTN, H2BC13, PLOD3, GRPEL1,
RPL10A, GAR1, C8orf33, ECI1, COXFA4, FASTKD1, RANBP2, NCBP1, NGRN, HNRNPM, POF1B, RFC4, HSPA5, PPP2R1A, IGKV1-5, HSPA4L, SULT2A1, MRPS9, AZGP1, AARS2, KRT32, CPS1, LONP1, USP9X, PDIA4,
HTATSF1, AIFM1, RALY, NUP210, RPS17, MTG1, GTPBP10, TBC1D15, MRPL16, HSPA1L, PRKAA1, NDUFAF3, MRPS26, CTNNB1, GTF3C3, RPL13A, MRPL9, FAU, SLC25A4, PKP3, P4HB, SYNE1, HP1BP3, RPL13AP3, ACTR3,
U2AF2, RPL23A, PFN2, GNB3, HSPD1, FLNA, SOD2, MRPL45, RPL4, PDIA6, RPS5, SIN3A, LRPPRC, PLSCR1, DDX24, COA6, NDUFS1, IGF2BP3, RPS27L, CHM, ELAVL1, NOC3L, PRMT1, PDCD6, TNRC6B,
MCM3, EZR, SAV1, RPL23, TUBB2A, MED17, TRA2A, FAM110C, GOLGA4, PREPL, CAPZB, RPL14, FAM199X, EPB41L5, EXOSC9, WDR62, PGK1, CTPS1, MRPS2, TXN, DLGAP4

Set: PRDX4
peroxiredoxin 4. The protein encoded by this gene is an antioxidant enzyme and belongs to the peroxiredoxin family. The protein is localized to the cytoplasm. Peroxidases of the peroxiredoxin family reduce hydrogen peroxide and alkyl hydroperoxides to water and alcohol with the use of reducing equivalents derived from thiol-containing donor molecules. This protein has been found to play a regulatory role in the activation of the transcription factor NF-kappaB. [provided by RefSeq, Jul 2008] (NCBI Entrez Gene Database, 10549)
Link: http://www.ncbi.nlm.nih.gov/gene/10549
